Carcinoma, Ovarian
Homo sapiens, miEAA, HMDD precursor

microRNAs (94):
hsa-let-7a-5p hsa-let-7e hsa-mir-100 hsa-mir-106a hsa-mir-106b hsa-mir-122 hsa-mir-127 hsa-mir-1271 hsa-mir-1284 hsa-mir-1307 hsa-mir-130a hsa-mir-130b hsa-mir-132 hsa-mir-133b hsa-mir-134 hsa-mir-135b hsa-mir-136 hsa-mir-137 hsa-mir-141 hsa-mir-143 hsa-mir-145 hsa-mir-146a hsa-mir-148a hsa-mir-150 hsa-mir-15b
hsa-mir-17 hsa-mir-182 hsa-mir-183 hsa-mir-191 hsa-mir-192 hsa-mir-196a-2 hsa-mir-196b hsa-mir-200a hsa-mir-200b hsa-mir-200c hsa-mir-203a hsa-mir-204 hsa-mir-206 hsa-mir-21 hsa-mir-210 hsa-mir-211 hsa-mir-214 hsa-mir-215 hsa-mir-22 hsa-mir-222 hsa-mir-224 hsa-mir-23a hsa-mir-23b hsa-mir-25 hsa-mir-26b
hsa-mir-29a hsa-mir-301a hsa-mir-30a hsa-mir-31 hsa-mir-3198-1 hsa-mir-3201 hsa-mir-335 hsa-mir-34b hsa-mir-34c hsa-mir-3613 hsa-mir-372 hsa-mir-373 hsa-mir-374a hsa-mir-375 hsa-mir-376a-1 hsa-mir-381 hsa-mir-383 hsa-mir-423 hsa-mir-424 hsa-mir-483 hsa-mir-489 hsa-mir-491 hsa-mir-494 hsa-mir-497 hsa-mir-506
hsa-mir-509-1 hsa-mir-509-3 hsa-mir-510 hsa-mir-519d hsa-mir-551a hsa-mir-551b hsa-mir-572 hsa-mir-574 hsa-mir-6126 hsa-mir-630 hsa-mir-7515 hsa-mir-760 hsa-mir-8084 hsa-mir-93 hsa-mir-939 hsa-mir-940 hsa-mir-96 hsa-mir-98 hsa-mir-99a
